# Exhausted CD8+ T cell, Bone marrow

Organism: Homo sapiens
Source: CellMarker 2.0
Tissue: Bone marrow
Condition: normal

Marker genes (3):
- HAVCR2 (hepatitis A virus cellular receptor 2): reported as TIM3; experiment (PMID 32881995)
- LAG3 (lymphocyte activating 3): experiment (PMID 32881995)
- CD8A (CD8 subunit alpha): reported as CD8; experiment (PMID 32881995)

Cell Ontology: CL:0000625
Papers: Tumor-intrinsic and -extrinsic determinants of response to blinatumomab in adults with B-ALL. Blood 2020 (PMID 32881995)
